GO term: PTB domain binding
Species: Mus musculus
Database: Gene Ontology annotations
Description: Binding to a phosphotyrosine-binding (PTB) Binding to a phosphotyrosine-bindin domain.
Identifier: GO:0051425
Synonyms: phosphotyrosine-interacting domain binding
Parent terms: is a protein domain specific binding
Aspect: molecular function
Evidence codes: IDA direct assay; IEA electronic annotation; IPI physical interaction; ISO sequence orthology; ISS sequence or structural similarity

Genes annotated directly (4):
- App (amyloid beta precursor protein): enables, ISO
- Inpp5d (inositol polyphosphate-5-phosphatase D): enables, IDA PMID:8654924
- Insr (insulin receptor): enables, ISS; IEA; ISO
- Nup62 (nucleoporin 62): enables, IPI with Inpp5d PMID:11031258
